GLI1 (GLI family zinc finger 1)
Homo sapiens, ChEA3 tissue library, hematopoietic

Content: genes co-expressed with the factor in samples of this tissue

Co-expressed genes (300):
NEUROG2, EQTN, GHRH, ZNF584, CHAD, ADORA2B, FBXL17, SEMA4A, RP11-666O2.4, VN2R17P, RPL39P6, PTS, KBTBD11-OT1, CLTRN, ELK2AP, IGLV3-4, AC004870.5, RP11-677O4.4, IGLCOR22-2, MAPKAPK5P1, HNRNPABP1, PCMTD1P1, OR4F16, OR4F29, RP11-615J4.4,
CNOT7P2, SNX18P14, CTB-60B18.22, KCNK16, KRT18P16, ACTR3BP3, RP11-702C7.2, CTC1, OPN1MW3, RAC1P9, HINT3, OR5AM1P, CYP2G2P, ASS1P5, MEIOSIN, RP11-451H23.2, VN1R20P, EXOC7P1, AC064850.4, RPL12P23, RP11-707M1.1, IFNL4, RP11-69H7.2, NEFHP1, HES7,
LRRC37A16P, RP4-799P18.5, WASHC5, RPL12P34, AC073150.6, DUX4L45, SNRPGP2, PGLYRP2, RP11-500M8.6, XXBAC-BPGBPG34I8.1, CTB-54O9.9, RP11-336N8.1, TUBA3C, ARL6IP1P2, CEACAM18, SEZ6L, POC1B-GALNT4, CLNK, ZNF280A, RP11-748H22.1, RP13-582O9.6, CTC-534B23.1, OR51A5P, RNASEH1P1, ALOX12P1,
RP11-432M8.19, ACY3, SOX8, LA16C-60G3.7, SFTPC, NUS1, RTL3, GFY, RP5-874C20.7, ZNF324B, CACNA1E, KLF14, EMX2, CFAP157, HMGB4, SLC16A11, NTMT2, TAGLN2P1, RP11-734C14.2, TMEM107, AC024067.1, ZFP69B, SLC41A2, RP5-875O13.6, ZNF75A,
BATF2, PES1P1, PPM1N, CLDN7, SLC25A48, RP11-9E13.4, ZNF329, UBTFL9, GLYATL1P4, NF1P8, SUV39H1, ANHX, PIP4K2A, GATA5, CTD-2021K4.1, COX18, H2AC25, HBZP1, FOXD4L4, GBP1P1, SOWAHB, UBTFL11, RP11-403D15.1, RP11-320A16.1, OXCT2,
RPS3AP46, RP11-59K5.1, GCM1, CYP4F32P, HMGN1P14, MAP3K1, RNF6, CYP4F25P, JMJD7-PLA2G4B, NOP2, ARPC4-TTLL3, RP11-438L7.3, KLHL4, RP11-697N18.1, ABC13-47488600E17.1, LMO3, AADACL3, ST13P2, PCMTD1P2, TMC5, FGF18, SERTAD3, TTLL3, CELF5, ADAMTS18,
RBP3, SAMD13, H3C9P, CCR6, CACNA1I, GRIA4, AC091493.1, STS, SNRPD2P1, FARSBP1, CTC-559E9.12, RP11-436M15.1, EFR3B, RP4-539M6.18, SLC22A8, ADRB1, CBLN3, RPL3P8, CACNG7, ZNF66, AC006014.7, ARHGAP44, APEX2, ABC7-42418200C9.1, KLHL25,
SDC3, CFAP99, SCUBE1, GM2AP2, PRAG1, DSCAML1, QRFP, DPP9, SCAND3, AP004290.1, SEC63P2, PCDHA11, WWOX, MDGA2, DDOST, METTL1, COX6CP13, TPT1P14, CT62, NOVA1, OPRK1, F8A2, PNKDP1, RGS7BP, DUSP28,
RNF111, RPL13P6, IFT43, SLC39A14, MTHFD2P1, ENPP1, MCUR1, GOLGA6L9, KATNBL1, HTATSF1P1, DNAAF19, SIAE, CSKMT, CENPA, NOL4, PRKCE, CELF4, LHX8, EFHC2, RPS3P2, CA4, PAK5, NUDT11, RP11-536P16.5, FHIP1B,
ST13P18, IL1RAPL1, NIFKP4, GLULP3, ZNF835, NXF2B, COL5A3, ROR1, DENND4A, TTC8, ADAM20P3, RPSAP39, MAK, OR51G2, ZNF578, ITGAX, ELAPOR2, BRAT1, CHMP3, DGAT1, CALB2, POU2F3, DLL4, RP11-451G4.2, TOX4,
CD180, SEMA4D, PTPRM, AC069368.3, RP11-43P5.1, TFAP2C, RP11-666O2.5, GPR85, DNAJC25, LRRC37A13P, ANKRD13A, PCNX2, ASS1P12, TAS1R3, PRR4, FLRT1, GPR35, RP11-528A10.1, RP11-271C24.3, DPP6, ACVR2A, PCDH17, RORC, BCLAF3, SLC35G6,
OSR1, HTR1DP1, CNKSR2, SORCS2, CDKL1, HOXC9, EXTL1, SFI1, NDUFA5P9, MTCO3P39, API5P1, SNAPIN, FER1L6, TRIM72, RP11-887P2.3, LLNLF-187D8.1, RP11-27I1.4, SEMA4G, RNASE13, RP11-490H24.5, TMEM115, PCDHB10, IL12A, GAPT, CCDC136
